Phenotype: small frontal bone
Species: Mus musculus
Database: Mouse Genome Informatics, Mammalian Phenotype annotations of single-gene genotypes
Description: reduced size of the bone forming the forehead and roof of the eye orbit
Identifier: MP:0004377
Synonyms: decreased frontal bone size; reduced frontal bone size
Parent terms: is a abnormal frontal bone morphology
Child terms with annotated genes: short frontal bone (14); frontal bone hypoplasia (3); thin frontal bone (4)

Genes whose perturbation gives this phenotype (12):
- Tgfb2 (transforming growth factor, beta 2): Tgfb2<tm1Doe>/Tgfb2<tm1Doe> PMID:9217007
- Nxn (nucleoredoxin): Nxn<tm1Hmik>/Nxn<tm1Hmik> PMID:20970343
- Bmp1 (bone morphogenetic protein 1): Bmp1<tm1Blh>/Bmp1<tm1Blh> PMID:8951074
- sho (shorthead): sho/sho PMID:13893329
- Tmem107 (transmembrane protein 107): Tmem107<tm1Lex>/Tmem107<tm1Lex> PMID:28954202
- Rps6ka3 (ribosomal protein S6 kinase A3): Rps6ka3<tm1.1Kry>/Rps6ka3<tm1.1Kry> PMID:15109498; Rps6ka3<tm1.1Kry>/Rps6ka3<+> PMID:15109498; Rps6ka3<tm1.1Kry>/Y PMID:15109498
- Scube1 (signal peptide, CUB domain, EGF-like 1): Scube1<tm1Rbya>/Scube1<tm1Rbya> PMID:18303018
- Tfap2a (transcription factor AP-2, alpha): Tfap2a<tm1Jae>/Tfap2a<+> PMID:11967920
- Hcfc1 (host cell factor C1): Hcfc1<em1Poche>/Y PMID:35013307
- Fgfr2 (fibroblast growth factor receptor 2): Fgfr2<m1Sgg>/Fgfr2<m1Sgg> PMID:20503384
- Alx1 (ALX homeobox 1): Alx1<tm1Crm>/Alx1<tm1Crm> PMID:8673125
- Gja1 (gap junction protein, alpha 1): Gja1<tm1Kdr>/Gja1<tm1Kdr> PMID:11076975

Further genes annotated to more specific terms (19):
Alkbh1, Ankrd11, B3glct, Bmp4, Bnc2, Crkl, Fgfr3, Gt(ROSA)26Sor, Gy, Ifitm5, Lztr1, Mn1, Nell1, Phex, pn, Slc10a7, Tbx1, Tcof1, Tmco1
